# SPIC (Spi-C transcription factor)

Organism: Homo sapiens
Source: ChEA3 tissue library, colon
Content: genes co-expressed with the factor in samples of this tissue

Co-expressed genes (300):
TRBJ1-4, TRBJ1-6, CR2, VCAM1, UBE2J1, IRF4, IGLC1, TLR10, SAMD9L, IGLV2-14, IGHJ3P, IGHJ5, TNFSF11, MS4A1, DUOX2, IGKV1D-39, STAT3, XBP1, IGHJ4, IGKJ4, LAX1, CCR6, ENPP2, CASP10, IGKJ2,
TRBJ1-5, TENT5C, IGKJ1, CCL21, RAP1B, IGKV2-28, GVINP1, DTX3L, MXRA5, IGHJ3, PAX5, NOS2, STK17B, PARP9, TRBJ2-7, CXCL13, CDC42SE2, IGKJ5, IFNAR1, IGKJ3, IGHV2-70, STAP1, ST6GAL1, IGHV4-59, MMP12,
PLA2G2D, IGHV2-5, SEL1L3, FCRL3, IGLV2-23, AC234582.1, EDEM1, IGLC2, IGKC, ENTPD4, TRBJ1-3, IKZF3, HLA-DRB1, IFNAR2, IGLV1-51, CD84, SLC40A1, IGLC3, ACTR2, KCND3, JCHAIN, ERAP1, RP11-345J4.6, ANKRD36BP2, IGHJ2P,
APOL6, PARP14, GLCCI1, LUM, ATOSA, CXCL1, PLAC8, IL7R, CH17-60O17.7, CPA3, BTN3A3, KLHL6, PTGFR, PIK3AP1, MT-ND6, IGHD3-16, CTSH, MT-ND5, SH3GLB1, ITGA4, CMIP, SLC6A14, SLAMF6, TP53INP1, IGLJ3,
SAMD9, IGKV1-5, BTK, TRAJ3, ETS1, AC233755.1, IRAG2, IFI16, ERLEC1, CD22, TNFAIP8, FAM107B, AC233755.2, HK2, ACTR3, MUC4, ST8SIA4, DOCK8, SP140, IKZF1, CYBB, CREBL2, SLAMF1, HLA-DRA, TAB2,
IGHV3-33, BTN3A1, ITSN2, STS, TOMM20P2, RNF19B, RESF1, TNIP3, SUSD6, IL13RA1, ANKRD13A, NCKAP1L, MUC13, PIK3CG, UBXN4, TAP2, PIM2, ARL6IP5, IGHV4-61, CCL19, STAT2, SEL1L, DUOXA2, APOL1, IGHA1,
B4GALT1, OR2I1, TRBJ1-1, IGHJ2, CTSS, MARF1, IGHV4-4, IGHGP, IGHG1, IGKV3-15, MDFIC, CLEC17A, AC136616.2, CAPZA1, TRBJ2-1, CLLU1-AS1, KAT2B, AC141272.1, ARB2BP, CLINT1, CH17-60O17.5, SLC35B3, STAT1, TBC1D2B, C1S,
EPSTI1, CD53, DAPP1, IRF2, TRAJ1, SESN3, FCRL4, IL1R1, ITM2B, RFTN1, CLEC2D, IGHG3, TIGIT, PLEKHA2, TRBJ1-2, PLXNC1, PLEKHG1, MAPKAPK2, ARHGEF6, CCNI, GBP1, PTP4A2, CFB, PLEKHS1, DOCK2,
WIPF1, LILRB1, PTPRC, IRF8, IGLJ2, RNF213, GALNT7, RNF19A, HERPUD1, PTPRJ, NUCB2, MXD1, CTSO, TRIM22, AC245015.1, EVI2B, SERP1, PRKCB, ADAM28, ARPC5, CPNE5, BANK1, IGHJ1, GBP2, IGLV2-18,
OLFM1, IGHV3-53, SH3KBP1, LPAR6, MTND5P5, CLIC5, POU2F2, CHI3L1, PARM1, CD19, JAK1, CMKLR1, RALGPS2, CGGBP1, FCRL2, SP110, TPD52, RHOH, SLFN11, FCRL1, EIF4E3, IGHV3-20, GBP4, LTF, LL22NC03-88E1.18,
GNAQ, CD180, RNF145, SNAP23, IL21R, RP11-686D22.10, SH3BGRL, VOPP1, ERP44, LILRB4, TRAJ27, DDX17, TGOLN2, EMB, IGHV2-26, SEPTIN6, CYLD, IGHV3-30, IGDCC4, TRAJ37, TRAJ33, IGKV2-30, NUB1, CLIC2, ENTPD1,
ETV6, CCNG2, CAP1, XXBAC-BPG541D20.6, RAB8B, TAP1, EVI2A, ATP2A3, FCHSD2, IFNGR1, TMPRSS2, A2M, SP100, NCOA3, FCRLA, PTK2B, TNFRSF17, C2, TRAJ34, ATP1B1, MPHOSPH8, CHST2, LITAF, FMNL3, ARFGAP3
